Disease: developmental and epileptic encephalopathy 60
Species: Caenorhabditis elegans
Database: Alliance of Genome Resources disease annotations
Description: A developmental and epileptic encephalopathy characterized by onset of infantile spasms, seizures, or myoclonus in the first months of life, hypsarrhythmia on EEG, and severe global developmental delay that has material basis in homozygous or compound heterozygous mutation in the CNPY3 gene on chromosome 6p.
Identifier: DOID:0080432
Synonyms: DEE60; early infantile epileptic encephalopathy 60; EIEE60
Parent terms: is a early infantile epileptic encephalopathy; is a autosomal recessive disease; is a developmental and epileptic encephalopathy
Evidence codes: IEA electronic annotation

Associated genes (1):
- C11H1.7 (DUF3456 domain-containing protein): implicated via orthology, IEA based on CNPY3 (Hsa)
